Gene list: kisspeptin
Species: Homo sapiens
Database: Harmonizome dataset GeneRIF Biological Term Annotations
Set type: biological term
Association: gene-biological term associations from literature-supported statements describing functions of genes
Measurement: association by literature curation

Genes (9):
GNRH1 PGR LEP TAC3 OXT KISS1 PIBF1 RBP4 KISS1R
